Compound: CHLORZOXAZONE
Species: Homo sapiens
Database: Probes & Drugs

Targets (12):
- THPO (thrombopoietin): biochemical pActivity 6.9
- KCNN2 (potassium calcium-activated channel subfamily N member 2): activator; biochemical pActivity 4.1
- NOS2 (nitric oxide synthase 2): biochemical pActivity 4.85
- LMNA (lamin A/C): biochemical pActivity 7.2
- ADRA2A (adrenoceptor alpha 2A): cellular pActivity 5.28
- KCNMA1 (potassium calcium-activated channel subfamily M alpha 1): inhibitor
- NPSR1 (neuropeptide S receptor 1): biochemical pActivity 4.6
- KCNN4 (potassium calcium-activated channel subfamily N member 4): opener, agonist; biochemical pActivity 4.0; drug target
- CYP1A2 (cytochrome P450 family 1 subfamily A member 2): biochemical pActivity 5.85
- NOS1 (nitric oxide synthase 1): biochemical pActivity 4.3
- NOS3 (nitric oxide synthase 3): biochemical pActivity 5.06
- TSHR (thyroid stimulating hormone receptor): biochemical pActivity 5.1
